Organism: Bos taurus
Source: Gene Ontology annotations
Aspect: biological process
Evidence codes: IBA biological aspect of ancestor; IEA electronic annotation

Genes annotated directly (2):
- BCO1 (beta-carotene oxygenase 1): involved in, IBA; IEA
- BCO2 (beta-carotene oxygenase 2): involved in, IBA; IEA

GO term: carotene catabolic process
The chemical reactions and pathways resulting in the breakdown of carotenes, hydrocarbon carotenoids.
Identifier: GO:0016121
Synonyms: carotene breakdown; carotene catabolism; carotene degradation
Parent terms: is a carotene metabolic process; is a terpene catabolic process
